Organism: Homo sapiens
Source: miEAA, NPInter mature

microRNAs (5):
- hsa-miR-328-3p
- hsa-miR-877-3p
- hsa-miR-4644
- hsa-miR-185-3p
- hsa-miR-4306

microRNA set: HSD17B10
